# blood vessel diameter maintenance (GO:0097746)

Organism: Homo sapiens
Source: miEAA, GO Annotations mature

microRNAs (1):
- hsa-miR-92a-3p
